Organism: Mus musculus
Source: Enrichr library MGI Mammalian Phenotype Level 4 2024
Set type: genes associated with a phenotype
Resource: http://www.informatics.jax.org/

Genes (37):
Alkbh1, Ankrd11, Arid5b, Baz1b, Bmp4, Bmp5, Brd4, Chst11, Col2a1, Crebbp, Dlx5, Dnmt3b, Fgf9, Fgfr1, Fgfr3, Hbs1l, Hspg2, Mir140, Nkd1, Phex, Prdm16, Prickle1, Prkra, Psip1, Rai1,
Ror2, Ryk, Schip1, Sh3pxd2b, Slc10a7, Spry2, Tgif1, THUMPD3-AS1, Tiparp, Tmco1, Tmem94, Wwp2

Gene set: Short Nasal Bone MP:0004471
